# Euryblepharon

Organism: Homo sapiens
Source: Human Phenotype Ontology gene annotations

Euryblepharon is a congenital eyelid anomaly characterized by horizontal enlargement of the palpebral fissure. The eyelid is shortened vertically compared with the horizontal dimension, with associated lateral canthal malpositioning and lateral ectropion abnormally wide lid opening.

Genes with this phenotype in their diseases (19):
- ALOX12B (arachidonate 12-lipoxygenase, 12R type): Lamellar ichthyosis (ORPHA:313, occasional)
- CDH1 (cadherin 1): blepharocheilodontic syndrome 1 (OMIM:119580, 8/8); Blepharo-cheilo-odontic syndrome (ORPHA:1997, frequent)
- ABCA12 (ATP binding cassette subfamily A member 12): Lamellar ichthyosis (ORPHA:313, occasional)
- DVL3 (dishevelled segment polarity protein 3): Autosomal dominant Robinow syndrome (ORPHA:3107, frequent)
- ACTB (actin beta): Baraitser-Winter cerebrofrontofacial syndrome (ORPHA:2995, very frequent)
- SDR9C7 (short chain dehydrogenase/reductase family 9C member 7): Lamellar ichthyosis (ORPHA:313, occasional)
- DVL1 (dishevelled segment polarity protein 1): Autosomal dominant Robinow syndrome (ORPHA:3107, frequent)
- CYP4F22 (cytochrome P450 family 4 subfamily F member 22): Lamellar ichthyosis (ORPHA:313, occasional)
- ALOXE3 (arachidonate epidermal lipoxygenase 3): Lamellar ichthyosis (ORPHA:313, occasional)
- ASPRV1 (aspartic peptidase retroviral like 1): Lamellar ichthyosis (ORPHA:313, occasional)
- CTNND1 (catenin delta 1): blepharocheilodontic syndrome 2 (OMIM:617681, 2/3); Blepharo-cheilo-odontic syndrome (ORPHA:1997, frequent)
- NIPAL4 (NIPA like domain containing 4): Lamellar ichthyosis (ORPHA:313, occasional)
- SULT2B1 (sulfotransferase family 2B member 1): Lamellar ichthyosis (ORPHA:313, occasional)
- FZD2 (frizzled class receptor 2): Autosomal dominant Robinow syndrome (ORPHA:3107, frequent)
- DLX4 (distal-less homeobox 4): orofacial cleft 15 (OMIM:616788, 2/2)
- LIPN (lipase family member N): Lamellar ichthyosis (ORPHA:313, occasional)
- TGM1 (transglutaminase 1): Lamellar ichthyosis (ORPHA:313, occasional)
- ACTG1 (actin gamma 1): Baraitser-Winter cerebrofrontofacial syndrome (ORPHA:2995, very frequent)
- WNT5A (Wnt family member 5A): Autosomal dominant Robinow syndrome (ORPHA:3107, frequent)

Identifier: HP:0012905
Parent terms: is a Abnormal eyelid morphology
